Organism: Homo sapiens
Source: Enrichr library Virus-Host PPI P-HIPSTer 2020
Set type: human proteins that interact, or are predicted to interact, with a virus or viral protein
Resource: http://phipster.org/

Genes (64):
- CD244 (CD244 molecule)
- GRB2 (growth factor receptor bound protein 2)
- SCN1B (sodium voltage-gated channel beta subunit 1)
- IGSF6 (immunoglobulin superfamily member 6)
- TREM2 (triggering receptor expressed on myeloid cells 2)
- VCAM1 (vascular cell adhesion molecule 1)
- MPZL2 (myelin protein zero like 2)
- IGSF8 (immunoglobulin superfamily member 8)
- FN1 (fibronectin 1)
- NPM1 (nucleophosmin 1)
- VPREB3 (V-set pre-B cell surrogate light chain 3)
- CD4 (CD4 molecule)
- ARRB2 (arrestin beta 2)
- NCAN (neurocan)
- STAT3 (signal transducer and activator of transcription 3)
- STX2 (syntaxin 2)
- ICOS (inducible T cell costimulator)
- VSTM2B (V-set and transmembrane domain containing 2B)
- CD274 (CD274 molecule)
- YWHAE (tyrosine 3-monooxygenase/tryptophan 5-monooxygenase activation protein epsilon)
- CD79B (CD79b molecule)
- PILRB (paired immunoglobin like type 2 receptor beta)
- HAPLN1 (hyaluronan and proteoglycan link protein 1)
- CD8B (CD8 subunit beta)
- TRBC2 (T cell receptor beta constant 2)
- THY1 (Thy-1 cell surface antigen)
- ATM (ATM serine/threonine kinase)
- CD8A (CD8 subunit alpha)
- SIRPA (signal regulatory protein alpha)
- SCN2B (sodium voltage-gated channel beta subunit 2)
- Q6P2N6
- ARHGEF4 (Rho guanine nucleotide exchange factor 4)
- CD7 (CD7 molecule)
- CTLA4 (cytotoxic T-lymphocyte associated protein 4)
- JAML (junction adhesion molecule like)
- YWHAZ (tyrosine 3-monooxygenase/tryptophan 5-monooxygenase activation protein zeta)
- MXRA8 (matrix remodeling associated 8)
- JAM3 (junctional adhesion molecule 3)
- FLT4 (fms related receptor tyrosine kinase 4)
- LILRB1 (leukocyte immunoglobulin like receptor B1)
- SIRPB2 (signal regulatory protein beta 2)
- PILRA (paired immunoglobin like type 2 receptor alpha)
- NPTN (neuroplastin)
- MPZL3 (myelin protein zero like 3)
- HAPLN2 (hyaluronan and proteoglycan link protein 2)
- LILRB2 (leukocyte immunoglobulin like receptor B2)
- STAT1 (signal transducer and activator of transcription 1)
- APP (amyloid beta precursor protein)
- MPZ (myelin protein zero)
- CD200R1L (CD200 receptor 1 like)
- VSIG4 (V-set and immunoglobulin domain containing 4)
- TRGV3 (T cell receptor gamma variable 3)
- MPZL1 (myelin protein zero like 1)
- GPA33 (glycoprotein A33)
- SIRPB1 (signal regulatory protein beta 1)
- YWHAQ (tyrosine 3-monooxygenase/tryptophan 5-monooxygenase activation protein theta)
- KIR3DS1 (killer cell immunoglobulin like receptor, three Ig domains and short cytoplasmic tail 1)
- ILDR1 (immunoglobulin like domain containing receptor 1)
- VSIG1 (V-set and immunoglobulin domain containing 1)
- CD101 (CD101 molecule)
- IGSF9 (immunoglobulin superfamily member 9)
- IGSF3 (immunoglobulin superfamily member 3)
- TREML2 (triggering receptor expressed on myeloid cells like 2)
- TIMD4 (T cell immunoglobulin and mucin domain containing 4)

Set: Influenza A virus (A/New York/599/1996(H3N2)) HA1 (gene: HA)
